microRNA set: fibroblast growth factor receptor signaling pathway involved in hemopoiesis (GO:0035603)
Species: Homo sapiens
Database: miEAA, GO Annotations indirect mature

microRNAs (4):
- hsa-miR-125b-5p
- hsa-miR-1-3p
- hsa-miR-19b-1-5p
- hsa-miR-186-5p
